# Lethal intrauterine growth restriction-cortical malformation-congenital contractures syndrome ORPHA:2570

Organism: Homo sapiens
Source: Enrichr library Orphanet Augmented 2021
Set type: genes associated with a disease
Resource: http://www.orphadata.org/

Genes (101):
- IDH3G (isocitrate dehydrogenase (NAD(+)) 3 non-catalytic subunit gamma)
- NTMT1 (N-terminal Xaa-Pro-Lys N-methyltransferase 1)
- VPS16 (VPS16 core subunit of CORVET and HOPS complexes)
- RFXANK (regulatory factor X associated ankyrin containing protein)
- ZFPL1 (zinc finger protein like 1)
- ADPRS (ADP-ribosylserine hydrolase)
- ARL6IP4 (ARF like GTPase 6 interacting protein 4)
- MRPS26 (mitochondrial ribosomal protein S26)
- CTU2 (cytosolic thiouridylase subunit 2)
- TSR2 (TSR2 ribosome maturation factor)
- FARSA (phenylalanyl-tRNA synthetase subunit alpha)
- AAMP (angio associated migratory cell protein)
- ATG101 (autophagy related 101)
- ZNF511 (zinc finger protein 511)
- AURKAIP1 (aurora kinase A interacting protein 1)
- SLX9 (SLX9 ribosome biogenesis factor)
- PUF60 (poly(U) binding splicing factor 60)
- MUL1 (mitochondrial E3 ubiquitin protein ligase 1)
- GPS1 (G protein pathway suppressor 1)
- YJU2 (YJU2 splicing factor homolog)
- ZNF408 (zinc finger protein 408)
- DHX16 (DEAH-box helicase 16)
- PRPF31 (pre-mRNA processing factor 31)
- TSR3 (TSR3 ribosome maturation factor)
- C11orf98 (chromosome 11 open reading frame 98)
- NDUFB10 (NADH:ubiquinone oxidoreductase subunit B10)
- ZNRD2 (zinc ribbon domain containing 2)
- PSMD4 (proteasome 26S subunit ubiquitin receptor, non-ATPase 4)
- R3HCC1 (R3H domain and coiled-coil containing 1)
- RNF25 (ring finger protein 25)
- RBM42 (RNA binding motif protein 42)
- HAX1 (HCLS1 associated protein X-1)
- RNF113A (ring finger protein 113A)
- GPKOW (G-patch domain and KOW motifs)
- AIP (AHR interacting HSP90 co-chaperone)
- LIN37 (lin-37 DREAM MuvB core complex component)
- MTX1 (metaxin 1)
- ERAL1 (Era like 12S mitochondrial rRNA chaperone 1)
- ADRM1 (ADRM1 26S proteasome ubiquitin receptor)
- SDHAF1 (succinate dehydrogenase complex assembly factor 1)
- CCDC22 (CCC complex scaffolding subunit CCDC22)
- FKBPL (FKBP prolyl isomerase like)
- GET3 (guided entry of tail-anchored proteins factor 3, ATPase)
- ZNF622 (zinc finger protein 622)
- MRPL58 (mitochondrial ribosomal protein L58)
- PSMC4 (proteasome 26S subunit, ATPase 4)
- MRPS34 (mitochondrial ribosomal protein S34)
- DDX28 (DEAD-box helicase 28)
- CUEDC2 (CUE domain containing 2)
- MCRS1 (microspherule protein 1)
- ZNF174 (zinc finger protein 174)
- UQCC4 (ubiquinol-cytochrome c reductase complex assembly factor 4)
- TFPT (TCF3 fusion partner)
- AATF (apoptosis antagonizing transcription factor)
- BRMS1 (BRMS1 transcriptional repressor and anoikis regulator)
- NELFE (negative elongation factor complex member E)
- NOC4L (nucleolar complex associated 4 homolog)
- LENG1 (leukocyte receptor cluster member 1)
- THAP7 (THAP domain containing 7)
- CCNQ (cyclin Q)
- EIF3G (eukaryotic translation initiation factor 3 subunit G)
- EDF1 (endothelial differentiation related factor 1)
- FTSJ1 (FtsJ RNA 2'-O-methyltransferase 1)
- PUSL1 (pseudouridine synthase like 1)
- MRPL43 (mitochondrial ribosomal protein L43)
- RTF2 (replication termination factor 2)
- POP7 (POP7 ribonuclease P/MRP subunit)
- CDPF1 (cysteine rich DPF motif domain containing 1)
- SURF2 (surfeit 2)
- TUFM (Tu translation elongation factor, mitochondrial)
- DDX49 (DEAD-box helicase 49)
- DOHH (deoxyhypusine hydroxylase)
- CD2BP2 (CD2 cytoplasmic tail binding protein 2)
- RPP21 (ribonuclease P subunit p21)
- HSD17B10 (hydroxysteroid 17-beta dehydrogenase 10)
- RPP25L (ribonuclease P/MRP subunit p25 like)
- ECSIT (ECSIT signaling integrator)
- SSNA1 (SS nuclear autoantigen 1)
- NUBP1 (NUBP iron-sulfur cluster assembly factor 1, cytosolic)
- REXO4 (RNA exonuclease 4)
- ELP5 (elongator acetyltransferase complex subunit 5)
- PSMC3 (proteasome 26S subunit, ATPase 3)
- ESS2 (ess-2 spliceosome associated protein)
- SCAMP3 (secretory carrier membrane protein 3)
- MRPL28 (mitochondrial ribosomal protein L28)
- PRPF6 (pre-mRNA processing factor 6)
- HAUS7 (HAUS augmin like complex subunit 7)
- PQBP1 (polyglutamine binding protein 1)
- MRPS18A (mitochondrial ribosomal protein S18A)
- UBL7 (ubiquitin like 7)
- NDUFB11 (NADH:ubiquinone oxidoreductase subunit B11)
- THAP4 (THAP domain containing 4)
- FLYWCH2 (FLYWCH family member 2)
- PSMB3 (proteasome 20S subunit beta 3)
- MRPL38 (mitochondrial ribosomal protein L38)
- IDH3B (isocitrate dehydrogenase (NAD(+)) 3 non-catalytic subunit beta)
- SART1 (spliceosome associated factor 1, recruiter of U4/U6.U5 tri-snRNP)
- STX10 (syntaxin 10)
- GPATCH3 (G-patch domain containing 3)
- RBM10 (RNA binding motif protein 10)
- MRPL54 (mitochondrial ribosomal protein L54)
